# hsa-miR-1295

Organism: Homo sapiens
Source: Harmonizome dataset TargetScan Predicted Nonconserved microRNA Targets
Set type: microRNA
Association: target gene-microRNA associations predicted using nonconserved miRNA seed sequences
Measurement: association by computational motif search

microRNA 1295a. microRNAs (miRNAs) are short (20-24 nt) non-coding RNAs that are involved in post-transcriptional regulation of gene expression in multicellular organisms by affecting both the stability and translation of mRNAs. miRNAs are transcribed by RNA polymerase II as part of capped and polyadenylated primary transcripts (pri-miRNAs) that can be either protein-coding or non-coding. The primary transcript is cleaved by the Drosha ribonuclease III enzyme to produce an approximately 70-nt stem-loop precursor miRNA (pre-miRNA), which is further cleaved by the cytoplasmic Dicer ribonuclease to generate the mature miRNA and antisense miRNA star (miRNA*) products. The mature miRNA is incorporated into a RNA-induced silencing complex (RISC), which recognizes target mRNAs through imperfect base pairing with the miRNA and most commonly results in translational inhibition or destabilization of the target mRNA. The RefSeq represents the predicted microRNA stem-loop. [provided by RefSeq, Sep 2009] (NCBI Entrez Gene Database, 100302178)

Genes (112):
BCL2A1, VPS51, NAP1L4, GDAP1, REG3A, UNG, FCER2, MRI1, AIFM2, TNFAIP1, HCCS, NCAPH2, FRMD4A, HCAR2, MOSPD1, OXSR1, CEBPE, PAG1, SIM2, MDM2, CERT1, NDN, PPFIA1, NDST1, ZNF747,
C1QL4, PTGIS, CHSY1, CPN2, BCL2L11, BCL2L15, EGR3, SAP18, CBS, TENT5A, EPB41L4B, NBN, PCARE, PRSS23, BCAN, ZNF780A, POLR1D, UMPS, PTPRN2, VGLL3, TFF1, NPNT, MINDY3, MASP1, DDHD1,
PTP4A1, CEMIP2, CD37, PRKRA, DNAJC5, RAB28, GNAS, LRIT3, SDHC, SOX11, MXRA7, ENPP1, ATP6V1D, TRMT1L, ABHD6, MPP3, PRRX1, PDE8B, GLOD5, PMP2, TCEAL5, PAQR5, PWP1, GART, PDE11A,
VEPH1, LIM2, SH3BGRL, ACSS3, SYCP2, SMARCC1, SLC35D1, MMP19, TERF1, VCAM1, C6orf132, SEC23A, ENSA, SULT1C2, PLEKHG7, ESR2, PARP16, MTERF1, PHC3, MYF5, ZNF2, ADAMDEC1, EPHB1, JAKMIP3, TAL2,
FBXO3, UPP2, UFD1, MED11, MYO19, DPM1, WDR87, SENP8, EIF3J, OR6A2, PI15, GJB2

Link: http://www.targetscan.org/cgi-bin/targetscan/vert_70/targetscan.cgi?mirg=hsa-miR-1295
